Organism: Homo sapiens
Source: MSigDB 2026.2.Hs, Human Phenotype Ontology

Members (41):
ACTN1 ANO6 APOLD1 COL3A1 DIAPH1 DTNBP1 F10 F11 F13A1 F13B F2 F5 F7 F8 FGA FGB FGG GFI1B GGCX GP1BA GP1BB GP9 IKZF5 ITGA2B ITGB3
KIF23 LMAN1 MCFD2 P2RY12 RACGAP1 RASGRP2 RBM8A SERPINE1 SLC37A4 TNXB TPM4 TRPM7 TUBA8 TUBB1 VKORC1 VWF

Set: HP_PROLONGED_BLEEDING_FOLLOWING_PROCEDURE
Prolonged bleeding following procedure. Prolonged or protracted bleeding following an invasive procedure or intervention. [https://orcid.org/0000-0003-2945-4463]
Exact source: HP:0011890
